# demyelinating disease

Organism: Homo sapiens
Source: DISEASES (Jensen lab), knowledge channel; confidence from 1 to 5

A central nervous system disease that is characterized by damage to the myelin sheath present around nerve axons.

Genes annotated directly: confidence 5, MedlinePlus (5):
CYP27B1, HLA-DRB1, IL2RA, IL7R, TNFRSF1A

Further genes annotated to more specific terms (13):
PLP1, MLC1, GALC, POLR3A, POLG, SUMF1, PSAP, HEPACAM, POLR3B, GJC2, TNF, ARSA, ARSB

Identifier: DOID:3213
Synonyms: Clinically Isolated CNS Demyelinating Syndrome; demyelinating diseases; Demyelinating Disorder; Demyelinating Disorders; Demyelination; Demyelinations
Parent terms: is a neurodegenerative disease
Child terms with annotated genes: polyradiculoneuropathy (1); Demyelinating Autoimmune Diseases, CNS (6); Hereditary Central Nervous System Demyelinating Diseases (11)
